Organism: Homo sapiens
Source: miEAA, miRWalk GO mature

microRNAs (19):
hsa-let-7b-5p, hsa-miR-1-3p, hsa-miR-103a-3p, hsa-miR-124-3p, hsa-miR-125b-5p, hsa-miR-149-5p, hsa-miR-155-3p, hsa-miR-16-5p, hsa-miR-192-5p, hsa-miR-199a-5p, hsa-miR-26b-5p, hsa-miR-29a-3p, hsa-miR-324-5p, hsa-miR-335-5p, hsa-miR-34b-5p, hsa-miR-34c-5p, hsa-miR-7-5p, hsa-miR-9-5p, hsa-miR-98-5p

microRNA set: GO0001960 negative regulation of cytokine mediated signaling pathway
